Curated Gene Ontology annotations of one organism
Evidence codes: EXP inferred from experiment

4-hydroxyphenylacetate decarboxylase activity (molecular function, GO:0043722)
- csdB (4-hydroxyphenylacetate decarboxylase glycyl radical subunit): enables, EXP PMID:16878993
- csdC (4-hydroxyphenylacetate decarboxylase small subunit): enables, EXP PMID:16878993

Organism: Clostridium scatologenes
